Compound: SU 16f
Species: Homo sapiens
Database: Probes & Drugs

Targets (5):
- EGFR (epidermal growth factor receptor): biochemical pActivity 4.66
- FGFR1 (fibroblast growth factor receptor 1): biochemical pActivity 5.32
- KDR (kinase insert domain receptor): biochemical pActivity 5.92
- PDGFRB (platelet derived growth factor receptor beta): biochemical pActivity 7.48
- REP: biochemical pActivity 4.6
